microRNA set: USP47
Species: Homo sapiens
Database: miEAA, NPInter precursor

microRNAs (2):
hsa-mir-181c hsa-mir-181d
